Organism: Drosophila melanogaster
Source: Gene Ontology annotations
Aspect: biological process
Evidence codes: IBA biological aspect of ancestor; IDA direct assay; IGI genetic interaction; IMP mutant phenotype; IPI physical interaction

Genes annotated directly (50):
- aux (auxilin): involved in, IBA
- amrt (amaretto): involved in, IGI with amx, bisc PMID:34905536; IBA
- ed (echinoid): involved in, IGI with Delta PMID:14623819; IGI with N PMID:14623819; IMP PMID:14623819; IGI with N PMID:14623820; 2 more
- neur (neuralized): involved in, IGI with mib1 PMID:15760269; IMP PMID:15829515; IMP PMID:15930117; IGI with Delta, Ser PMID:16093323; 3 more
- Usp10 (Ubiquitin specific protease 10): involved in, IMP PMID:23275879; IBA
- mir-279 (mir-279 stem loop): involved in, IGI with insb PMID:29196461; IMP PMID:29196461
- O-fut1 (O-fucosyltransferase 1): involved in, IMP PMID:12909620; IMP PMID:12917292; IMP PMID:15692013; IMP PMID:21965616; 1 more
- E(spl)m2-BFM (Enhancer of split m2, Bearded family member): involved in, IMP PMID:10903170
- mir-125 (mir-125 stem loop): involved in, IDA PMID:29361571
- Mnr (Membrane-bound Notch regulator): involved in, IMP PMID:34827670
- spdo (sanpodo): involved in, IGI with N PMID:12919675; IPI with N PMID:12919675; IMP PMID:19906847; IMP PMID:20053677; 1 more
- wap (wings apart): involved in, IMP PMID:37009823
- mir-79 (mir-79 stem loop): involved in, IMP PMID:40561754
- mRpL4 (mitochondrial ribosomal protein L4): involved in, IGI with Su(H) PMID:37009823; IBA
- ebi (ebi): involved in, IGI with Delta PMID:12230979; IGI with Ser PMID:12230979; IGI with N PMID:12230979; IDA PMID:22041576; 1 more
- Imp (IGF-II mRNA-binding protein): involved in, IMP PMID:38391176
- Tsp86D (Tetraspanin 86D): involved in, IMP PMID:23091066
- Nak (Numb-associated kinase): involved in, IDA PMID:9418906; IBA
- htk (hat-trick): involved in, IGI with mam, N, Su(H) PMID:31142544
- fng (fringe): involved in, IMP (part of wing disc dorsal/ventral pattern formation) PMID:10935626; IMP PMID:10935637; IMP PMID:11493544; IMP (part of wing disc dorsal/ventral pattern formation) PMID:23152840; 2 more
- aspr (asperous): involved in, IMP PMID:32490812
- mir-ban (bantam): involved in, IMP PMID:28520736
- lqf (liquid facets): involved in, IGI with Delta, N PMID:15539484; IMP PMID:15930117; IMP PMID:20226669; IMP PMID:22265678; 1 more
- mir-996 (mir-996 stem loop): involved in, IGI with insb PMID:29196461; IMP PMID:29196461
- hbs (hibris): involved in, IMP PMID:22814602
- baz (bazooka): involved in, IMP PMID:38885804
- Ehbp1 (Eps15 homology domain containing protein-binding protein 1): involved in, IMP PMID:22213802; IMP PMID:23788431
- Fkbp14 (FK506-binding protein 14): involved in, IGI with Delta PMID:23318643; IGI with Psn PMID:23318643
- CG31139 (uncharacterized protein): involved in, IBA
- Tsp26A (Tetraspanin 26A): involved in, IMP PMID:23091066
- rumi (rumi): involved in, IGI with N PMID:18243100; IGI with N PMID:21771811; IMP PMID:21965616; IMP PMID:25378397; 1 more
- mask (multiple ankyrin repeats single KH domain): involved in, IGI with N PMID:40739510
- Ndfip (Nedd4 family interacting protein): involved in, IGI with dx PMID:20966964; IGI with Ser PMID:20966964; IGI with N PMID:20966964
- CG14174 (uncharacterized protein): involved in, IBA
- eIF3f1 (eukaryotic translation initiation factor 3 subunit f1): involved in, IMP PMID:23275879
- sno (strawberry notch): involved in, IGI with H PMID:9171377; IGI with Su(H) PMID:9171377
- Akap200 (A kinase anchor protein 200): involved in, IDA PMID:29309414; IMP PMID:29309414
- Hipk (Homeodomain interacting protein kinase): involved in, IGI with Delta PMID:19013449; IGI with gro PMID:19013449; IGI with H PMID:19013449; IGI with N PMID:19013449
- mir-305 (mir-305 stem loop): involved in, IMP PMID:25367037
- eIF3h (eukaryotic translation initiation factor 3 subunit h): involved in, IMP PMID:23275879
- Nle (Notchless): involved in, IMP PMID:9857191
- amx (almondex): involved in, IGI with Su(H) PMID:14595834; IMP PMID:14595834; IGI with N PMID:18331889; IMP PMID:31782145; 2 more
- mir-1 (mir-1 stem loop): involved in, IMP PMID:28246214
- dx (deltex): involved in, IMP PMID:11719214; IDA PMID:11861487; IMP PMID:11861487; IMP PMID:12648496; 5 more
- bisc (biscotti): involved in, IGI with amx, amrt PMID:34905536; IBA
- Sirt1 (Sirtuin 1): involved in, IMP PMID:27623778
- EndoGI (Endonuclease G inhibitor): involved in, IMP PMID:21055464
- Gmd (GDP-mannose 4,6-dehydratase): involved in, IMP PMID:21965616
- mib1 (mind bomb 1): involved in, IMP PMID:15760269; IGI with neur PMID:15829515; IMP PMID:15829515; IMP PMID:15930117; 5 more
- Tsp3A (Tetraspanin 3A): involved in, IMP PMID:23091066

GO term: positive regulation of Notch signaling pathway
Any process that activates or increases the frequency, rate or extent of the Notch signaling pathway.
Identifier: GO:0045747
Synonyms: positive regulation of N signaling pathway; positive regulation of N signalling pathway; positive regulation of Notch signalling pathway; up regulation of Notch signaling pathway; up-regulation of Notch signaling pathway; upregulation of Notch signaling pathway
Parent terms: is a regulation of Notch signaling pathway; is a positive regulation of signal transduction
Regulates: positively regulates Notch signaling pathway
